GO term: protein refolding
Species: Candida dubliniensis CD36
Database: Gene Ontology annotations
Description: The process carried out by a cell that restores the biological activity of an unfolded or misfolded protein, using helper proteins such as chaperones.
Identifier: GO:0042026
Parent terms: is a protein folding
Aspect: biological process
Evidence codes: IEA electronic annotation

Genes annotated directly (1):
- HSP104 (chaperone ATPase): acts upstream of or within, IEA
